Disease: holoprosencephaly 4
Species: Danio rerio
Database: Alliance of Genome Resources disease annotations
Description: A holoprosencephaly that has material basis in heterozygous mutation in the TGIF gene on chromosome 18p11.
Identifier: DOID:0110880
Synonyms: HPE4
Parent terms: is a autosomal dominant disease; is a holoprosencephaly
Evidence codes: IEA electronic annotation

Associated genes (1):
- tgif1 (TGFB-induced factor homeobox 1): implicated via orthology, IEA based on TGIF1 (Hsa), Tgif1 (Mmu)
